# psg1

Organism: Homo sapiens
Source: Harmonizome dataset GeneRIF Biological Term Annotations
Set type: biological term
Association: gene-biological term associations from literature-supported statements describing functions of genes
Measurement: association by literature curation

pregnancy specific beta-1-glycoprotein 1. The human placenta is a multihormonal endocrine organ that produces hormones, enzymes, and other molecules that support fetal survival and development. Pregnancy-specific beta-1-glycoprotein (PSBG, PSG) is a major product of the syncytiotrophoblast, reaching concentrations of 100 to 290 mg/l at term in the serum of pregnant women (Horne et al., 1976 [PubMed 971765]). PSG is a member of the immunoglobulin (Ig) superfamily (Watanabe and Chou, 1988 [PubMed 3257488]; Streydio et al., 1988 [PubMed 3260773]).[supplied by OMIM, Oct 2009] (NCBI Entrez Gene Database, 5669)

Genes (7):
- HLA-E (major histocompatibility complex, class I, E)
- ITGA2 (integrin subunit alpha 2)
- ITGB3 (integrin subunit beta 3)
- PSG1 (pregnancy specific beta-1-glycoprotein 1)
- PSG5 (pregnancy specific beta-1-glycoprotein 5)
- TGFB1 (transforming growth factor beta 1)
- VEGFA (vascular endothelial growth factor A)
